Gene list: Neonatal Deformity
Species: Homo sapiens
Database: Harmonizome dataset DisGeNET Gene-Disease Associations
Link: https://www.disgenet.org/browser/0/1/0/C1705254
Set type: disease
Association: gene-disease associations curated from genetic association studies
Measurement: genetic association by data aggregation from genome-wide association and other genetic association studies

Genes (21):
- ACVR1 (activin A receptor type 1)
- AMBP (alpha-1-microglobulin/bikunin precursor)
- APAF1 (apoptotic peptidase activating factor 1)
- AR (androgen receptor)
- CHD7 (chromodomain helicase DNA binding protein 7)
- ESR1 (estrogen receptor 1)
- ESR2 (estrogen receptor 2)
- FGF16 (fibroblast growth factor 16)
- GATA6 (GATA binding protein 6)
- IL10 (interleukin 10)
- LHX1 (LIM homeobox 1)
- MTHFR (methylenetetrahydrofolate reductase)
- NHLH1 (nescient helix-loop-helix 1)
- NR3C1 (nuclear receptor subfamily 3 group C member 1)
- RET (ret proto-oncogene)
- TGIF1 (TGFB induced factor homeobox 1)
- TRAF1 (TNF receptor associated factor 1)
- TWIST2 (twist family bHLH transcription factor 2)
- ZEB2 (zinc finger E-box binding homeobox 2)
- ZIC1 (Zic family zinc finger 1)
- ZIC4 (Zic family zinc finger 4)
